maintenance of centrosome location
Bos taurus, Gene Ontology annotations

Any process in which a centrosome is maintained in a specific location within a cell and prevented from moving elsewhere.

Identifier: GO:0051661
Parent terms: is a centrosome localization; is a maintenance of organelle location
Aspect: biological process
Evidence codes: IBA biological aspect of ancestor; IEA electronic annotation; ISS sequence or structural similarity

Genes annotated directly (3):
- SPOUT1 (SPOUT domain containing methyltransferase 1): involved in, IBA; IEA
- TBCCD1 (TBCC domain containing 1): involved in, ISS; IBA; IEA
- AKAP9 (A-kinase anchoring protein 9): involved in, IEA
